# female reproductive system

Organism: Drosophila melanogaster
Source: Alliance of Genome Resources curated wild-type expression
Further genes annotated only to more specific terms: 1101

Any reproductive system (FBbt:00004857) that overlaps some female organism (FBbt:00007011).

Genes expressed here (22):
- Acp26Aa (Accessory gland protein 26Aa): (adult stage, western) PMID:15979005
- Desat1 (Desaturase 1): (adult stage, RT-PCR) PMID:19829381
- CG17575 (uncharacterized protein): (adult stage, western) PMID:15979005
- Acp36DE (Accessory gland protein 36DE): (adult stage, western) PMID:15979005
- Octbeta2R (Octopamine beta2 receptor): (adult stage, RT-PCR) PMID:25743690
- Spn28F (Serpin 28F): (adult stage, western) PMID:15979005
- Spn38F (Serpin 38F): (adult stage, western) PMID:15979005
- Acp76A (Accessory gland protein 76A): (adult stage, western) PMID:15979005
- Acp26Ab (Accessory gland protein 26Ab): (adult stage, western) PMID:15979005
- bond (james bond): (adult stage, RT-PCR) PMID:26369287
- CG11598 (uncharacterized protein): (adult stage, western) PMID:15979005
- msopa (male-specific opa containing gene): (adult stage, western) PMID:15979005
- lectin-46Ca (lectin-46Ca): (adult stage, western) PMID:15979005
- CG32834 (uncharacterized protein): (adult stage, RT-PCR) PMID:24682282
- Semp1 (Seminal metalloprotease-1): (adult stage, western) PMID:15979005
- Oamb (Octopamine receptor in mushroom bodies): (adult stage, RT-PCR) PMID:25743690
- Ilp7 (Insulin-like peptide 7): (adult stage, in situ reporter) PMID:18356529; (adult stage, immunohistochemistry) PMID:18356529
- qtc (quick-to-court): (adult stage, RNA in situ) PMID:10747058
- TyrRII (Tyramine receptor II): (adult stage, RT-PCR) PMID:25743690
- Acp62F (Accessory gland protein 62F): (adult stage, western) PMID:15979005
- CG9897 (uncharacterized protein): (adult stage, RT-PCR) PMID:24682282
- Spn77Bc (Serpin 77Bc): (adult stage, western) PMID:15979005

Identifier: FBbt:00004864
Parent terms: is a reproductive system; is a female-specific anatomical entity
Child terms with annotated genes: ovary (1077); oviduct (32); genital chamber (30); female reproductive gland (52); sperm storage organ (61)
